CPOX (Homo sapiens): relations recorded in curated interaction databases

CPOX interacts with ACTB (BioGRID) [PMID 35831314]; AIFM1 (IntAct/BioGRID) [PMID 22939629, 29568061, 34079125]; APOO (BioGRID) [PMID 32877691]; ATOH1 (BioGRID) [PMID 27542412]; ATP5F1A (BioGRID) [PMID 35831314]; BIRC3 (BioGRID) [PMID 30948266]; BRCA1 (BioGRID) [PMID 26831064]; CACYBP (BioGRID) [PMID 35831314]; CARS1 (BioGRID) [PMID 35831314]; CCNF (BioGRID) [PMID 36114006]; CCT2 (BioGRID) [PMID 35831314]; CCT7 (BioGRID) [PMID 35831314]; CDC37 (BioGRID) [PMID 35831314]; CFTR (IntAct) [PMID 36012204]; CLPP (BioGRID) [PMID 31056398]; COPZ1 (BioGRID) [PMID 35831314]; COX14 (IntAct/BioGRID) [PMID 29568061]; COX4I1 (IntAct/BioGRID) [PMID 29568061, 34079125]; CTSD (BioGRID) [PMID 35831314]; CUL3 (IntAct/BioGRID) [PMID 21145461]; DIABLO (BioGRID) [PMID 32877691]; DUSP13A (BioGRID) [PMID 27432908]; DUSP13B (BioGRID) [PMID 27432908]; DYNLL1 (BioGRID) [PMID 35831314]; EEF1A1 (BioGRID) [PMID 35831314].
CPOX interacts with EIF4B (BioGRID) [PMID 35831314]; ELAVL1 (BioGRID) [PMID 19322201]; EYA4 (BioGRID) [PMID 28675297]; FDX1 (BioGRID) [PMID 31536960]; FDX2 (BioGRID) [PMID 31536960]; FH (BioGRID) [PMID 22939629]; GART (BioGRID) [PMID 35831314]; GCSH (BioGRID) [PMID 31536960]; GUSB (BioGRID) [PMID 35831314]; H1-2 (BioGRID) [PMID 35831314]; HDGF (BioGRID) [PMID 35831314]; HNRNPA0 (BioGRID) [PMID 35831314]; HNRNPDL (BioGRID) [PMID 35831314]; HNRNPK (BioGRID) [PMID 35831314]; HSF1 (BioGRID) [PMID 36339263]; HSP90AB1 (BioGRID) [PMID 35831314]; HSPA5 (BioGRID) [PMID 35831314]; HSPA8 (BioGRID) [PMID 32687490, 35831314]; HSPH1 (BioGRID) [PMID 35831314]; HTRA2 (IntAct/BioGRID) [PMID 31617661]; ILF3 (BioGRID) [PMID 35831314]; IMMP1L (IntAct/BioGRID) [PMID 31617661]; IMMP2L (IntAct/BioGRID) [PMID 31617661]; JUN (IntAct) [PMID 25609649]; LACTB (IntAct/BioGRID) [PMID 31617661].
CPOX interacts with LGALS9 (BioGRID) [PMID 31995728]; LRRK2 (IntAct) [PMID 31046837]; MAP7 (BioGRID) [PMID 35831314]; MCM2 (BioGRID) [PMID 25963833]; NDUFAB1 (BioGRID) [PMID 31536960]; NUCKS1 (BioGRID) [PMID 35831314]; NUDC (BioGRID) [PMID 35831314]; NUDT9 (BioGRID) [PMID 31536960]; OMA1 (IntAct/BioGRID) [PMID 31617661]; PAK4 (IntAct) [PMID 29100370]; PARL (IntAct/BioGRID) [PMID 31617661]; PCNA (BioGRID) [PMID 35831314]; PHB2 (BioGRID) [PMID 34079125]; PLEKHA4 (BioGRID) [PMID 31091453]; PLGRKT (IntAct/BioGRID) [PMID 29568061]; PPA1 (BioGRID) [PMID 35831314]; PPP1R12A (BioGRID) [PMID 35831314]; PRKN (BioGRID) [PMID 35256949]; PSMA4 (BioGRID) [PMID 35831314]; PSMD11 (BioGRID) [PMID 35831314]; RAB1A (BioGRID) [PMID 35831314]; RECQL4 (BioGRID) [PMID 29229926]; RRM1 (BioGRID) [PMID 35831314]; SCO1 (IntAct/BioGRID) [PMID 29568061]; SFXN1 (IntAct/BioGRID) [PMID 29568061, 34079125].
CPOX interacts with SIRT4 (IntAct) [PMID 25525879]; SLC25A12 (BioGRID) [PMID 32877691]; SLC25A51 (BioGRID) [PMID 32877691]; SOD1 (BioGRID) [PMID 31536960]; SSB (BioGRID) [PMID 35831314]; STYX (IntAct/BioGRID) [PMID 28007894]; TCF4 (IntAct/BioGRID) [PMID 25609649]; TPI1 (BioGRID) [PMID 31536960]; TPR (BioGRID) [PMID 35831314]; TRIM67 (BioGRID) [PMID 36215168]; TRNT1 (BioGRID) [PMID 26344197]; TWNK (BioGRID) [PMID 26344197]; TXNRD1 (BioGRID) [PMID 35831314]; UBE2G2 (IntAct/BioGRID) [PMID 21988832]; WARS1 (BioGRID) [PMID 35831314]; YARS1 (BioGRID) [PMID 26344197]; YBX1 (BioGRID) [PMID 35831314]; YME1L1 (IntAct/BioGRID) [PMID 31617661]; ZRANB1 (BioGRID) [PMID 35944360].